Phenotype: decreased size of the tail
Species: Xenopus tropicalis
Database: Xenbase phenotype annotations
Description: An abnormal reduction in the size of the tail.
Identifier: XPO:0103365
Synonyms: abnormally small tail

Genes whose perturbation gives this phenotype (17):
- actr6 (ARP6 actin related protein 6 homolog): morpholino injection PMID:17112317
- angptl4 (angiopoietin like 4): morpholino injection PMID:29017031
- arid4a (AT-rich interaction domain 4A): morpholino injection PMID:17112317
- cdk2ap2 (cyclin-dependent kinase 2 associated protein 2): morpholino injection PMID:17112317
- dlg1 (discs, large homolog 1): morpholino injection PMID:17112317
- dynlt1 (dynein light chain Tctex-type 1): morpholino injection PMID:17112317
- fsaf1 (40S small subunit processome assembly factor 1): morpholino injection PMID:17112317
- fzd7 (frizzled class receptor 7): morpholino injection PMID:17112317
- fzd8 (frizzled class receptor 8): morpholino injection PMID:17112317
- heatr5b (HEAT repeat containing 5B): morpholino injection PMID:17112317
- lrp6 (LDL receptor related protein 6): morpholino injection PMID:29017031
- pard6g (par-6 family cell polarity regulator gamma): morpholino injection PMID:17112317
- rbl2 (retinoblastoma-like 2): morpholino injection PMID:17112317
- shox2 (SHOX homeobox 2): mRNA injection PMID:20858598
- smad2 (SMAD family member 2): morpholino injection PMID:17112317
- vegt (vegt protein): morpholino injection PMID:17112317
- wnt11b (wingless-type MMTV integration site family, member 11B): morpholino injection PMID:17112317
